Phenotype: Small earlobe
Species: Homo sapiens
Database: Human Phenotype Ontology gene annotations
Description: Reduced volume of the earlobe.
Identifier: HP:0000385
Synonyms: Hypoplastic earlobes; Hypoplastic lobules; Small earlobes
Parent terms: is a Aplasia/Hypoplasia of the earlobes

Genes with this phenotype in their diseases (33):
- ABHD5 (abhydrolase domain containing 5, lysophosphatidic acid acyltransferase): Neutral lipid storage disease with ichthyosis (ORPHA:98907, frequent)
- AHDC1 (AT-hook DNA binding motif containing 1): AHDC1-related intellectual disability-obstructive sleep apnea-mild dysmorphism syndrome (ORPHA:412069, occasional); AHDC1-related intellectual disability - obstructive sleep apnea - mild dysmorphism syndrome (OMIM:615829, 3/23)
- AMOTL1 (angiomotin like 1): craniofaciocardiohepatic syndrome (OMIM:621192, 1/1)
- ARVCF (ARVCF delta catenin family member): 22q11.2 deletion syndrome (ORPHA:567, frequent)
- CDC6 (cell division cycle 6): Meier-Gorlin syndrome 5 (OMIM:613805, 1/1)
- COL2A1 (collagen type II alpha 1 chain): Spondylometaphyseal dysplasia, 'corner fracture' type (ORPHA:93315, occasional)
- COMT (catechol-O-methyltransferase): 22q11.2 deletion syndrome (ORPHA:567, frequent)
- EBF3 (EBF transcription factor 3): hypotonia, ataxia, and delayed development syndrome (OMIM:617330, 2/8)
- FIG4 (FIG4 phosphoinositide 5-phosphatase): Yunis-Varon syndrome (OMIM:216340)
- FN1 (fibronectin 1): Spondylometaphyseal dysplasia, 'corner fracture' type (ORPHA:93315, occasional)
- GP1BB (glycoprotein Ib platelet subunit beta): 22q11.2 deletion syndrome (ORPHA:567, frequent)
- HIRA (histone cell cycle regulator): 22q11.2 deletion syndrome (ORPHA:567, frequent)
- HNRNPH1 (heterogeneous nuclear ribonucleoprotein H1): neurodevelopmental disorder with craniofacial dysmorphism and skeletal defects (OMIM:620083, 1/1)
- HYAL2 (hyaluronidase 2): Muggenthaler-Chowdhury-Chioza syndrome (OMIM:621063, 2/7)
- JMJD1C (jumonji domain containing 1C): 22q11.2 deletion syndrome (ORPHA:567, frequent)
- KAT6A (lysine acetyltransferase 6A): autosomal dominant intellectual disability-craniofacial anomalies-cardiac defects syndrome (OMIM:616268, 3/5)
- KCTD1 (potassium channel tetramerization domain containing 1): Scalp-ear-nipple syndrome (ORPHA:2036, very frequent); scalp-ear-nipple syndrome (OMIM:181270)
- MED16 (mediator complex subunit 16): Guillouet-Gordon syndrome (OMIM:621220, 3/20)
- POLR3A (RNA polymerase III subunit A): Wiedemann-Rautenstrauch syndrome (OMIM:264090, 1/3)
- PTPRF (protein tyrosine phosphatase receptor type F): breasts and/or nipples, aplasia or hypoplasia of, 2 (OMIM:616001, 1/3)
- RBM10 (RNA binding motif protein 10): TARP syndrome (ORPHA:2886, occasional)
- RNU4-2 (RNA, U4 small nuclear 2): neurodevelopmental disorder with hypotonia, brain anomalies, distinctive facies, and absent language (OMIM:620851, 12/60)
- RNU5B-1 (RNA, U5B small nuclear 1): neurodevelopmental disorder with seizures and joint laxity (OMIM:621302, 1/4)
- RREB1 (ras responsive element binding protein 1): 22q11.2 deletion syndrome (ORPHA:567, frequent)
- SCARF2 (scavenger receptor class F member 2): van den Ende-Gupta syndrome (OMIM:600920, 4/4)
- SEC24C (SEC24 homolog C, COPII component): 22q11.2 deletion syndrome (ORPHA:567, frequent)
- SLC35C1 (solute carrier family 35 member C1): Leukocyte adhesion deficiency type II (ORPHA:99843, occasional)
- SMAD4 (SMAD family member 4): Myhre syndrome (OMIM:139210, 1/1)
- SMS (spermine synthase): X-linked intellectual disability, Snyder type (ORPHA:3063, very rare)
- TBX1 (T-box transcription factor 1): 22q11.2 deletion syndrome (ORPHA:567, frequent)
- UFD1 (ubiquitin recognition factor in ER associated degradation 1): 22q11.2 deletion syndrome (ORPHA:567, frequent)
- ZMYM2 (zinc finger MYM-type containing 2): neurodevelopmental-craniofacial syndrome with variable renal and cardiac abnormalities (OMIM:619522, 1/19)
- ZSCAN10 (zinc finger and SCAN domain containing 10): otofacial neurodevelopmental syndrome (OMIM:620910, 1/1)
